Organism: Homo sapiens
Source: Human Protein Atlas

Genes (172):
ABCB1, ABL2, ACKR1, ADCY4, ADGRF5, ADGRL4, AFAP1L1, AIF1L, ANGEL1, ANGPT2, ANO2, APOLD1, AQP1, ARHGAP17, ARHGAP29, ARHGAP31, ARHGEF15, ARL15, ASAP2, ATP11A, AVPR2, BCL6B, BMX, CALCRL, CARD10,
CASKIN2, CCDC188, CCL14, CCM2L, CCRL2, CD34, CD93, CDH5, CDH6, CLDN5, CLEC14A, CLEC1A, COL18A1, COXFA4L2, CPNE2, CPNE8, CRIP2, CYYR1, DIPK2B, DLC1, DLL4, DOCK9, EBF3, ECSCR, EGFL7,
EHD4, EMCN, ENG, EPAS1, ERG, ESAM, ETS1, F8, FAM110D, FAR2, FHL5, FLI1, FLT1, FLT4, FOXN2, FRMD3, FZD4, GARRE1, GIMAP1, GIMAP4, GIMAP5, GIMAP6, GIMAP8, GJA4, GPR142,
GPR146, GPR4, GRB10, HEY2, HHEX, HLX, HOXB6, HOXB7, HOXD3, HOXD4, HOXD8, HS3ST1, HSPA12B, HYAL1, ICAM2, IFI27, IL3RA, KANK3, KIF19, KIF26A, LEPR, LHX6, LMCD1, LMO2, LRRC32,
LRRC8C, MCTP1, MMRN1, MMRN2, MRTFB, MYCT1, NOS3, NOTCH3, NOTCH4, NOVA2, NPR1, NR5A2, NRGN, NRN1, NRP1, OVCH1, PCDH12, PCDH17, PDE2A, PDGFB, PECAM1, PKN3, PLCG2, PLEKHG1, PLVAP,
PODXL, PPP1R16B, PRKCH, PTPRB, RAMP3, RAPGEF4, RAPGEF5, RASIP1, RGS5, ROBO4, RUNDC3B, S1PR1, SASH1, SCARF1, SEC14L1, SELP, SEMA3G, SEMA6B, SH2D3C, SH3BP5, SHANK3, SHE, SHROOM4, SLC17A7, SNRK,
SOX18, SPNS2, SPRY1, ST6GALNAC3, STX11, SWAP70, TACR1, TAL1, TAOK2, TEK, THBD, TIE1, TLL1, TMEM255B, TMEM88, TNFAIP1, TSPAN7, USHBP1, VWF, WSCD1, ZNF366, ZNF521

Gene class: Prostate - Endothelial cells (cell type enriched in tissue)
